SH2 domain binding
Mus musculus, Gene Ontology annotations

Binding to a SH2 domain (Src homology 2) of a protein, a protein domain of about 100 amino-acid residues and belonging to the alpha + beta domain class.

Identifier: GO:0042169
Parent terms: is a protein domain specific binding
Aspect: molecular function
Evidence codes: IDA direct assay; IEA electronic annotation; IPI physical interaction; ISO sequence orthology; ISS sequence or structural similarity; TAS traceable author statement

Genes annotated directly (15):
- Khdrbs2 (KH domain containing, RNA binding, signal transduction associated 2): enables, IDA PMID:10077576
- Trpv4 (transient receptor potential cation channel, subfamily V, member 4): enables, IPI with Fyn PMID:12538589
- Dab1 (disabled 1): enables, TAS PMID:11716507
- Syngr3 (synaptogyrin 3): enables, IDA PMID:18706977
- Ptpn6 (protein tyrosine phosphatase, non-receptor type 6): enables, IDA PMID:8632004
- Syp (synaptophysin): enables, IDA PMID:18706977
- Shcbp1 (Shc SH2-domain binding protein 1): enables, IDA PMID:10086341
- Sh3pxd2b (SH3 and PX domains 2B): enables, IDA PMID:18959745
- Kit (Kit proto-oncogene receptor tyrosine kinase): enables, IPI with Sh2b3 PMID:14612394
- Skap1 (src family associated phosphoprotein 1): enables, ISO; IEA
- Fgfr1 (fibroblast growth factor receptor 1): enables, IPI with Crkl (has input Crkl) PMID:19307307; IPI with Crk (has input Crk) PMID:19307307
- Syk (spleen tyrosine kinase): enables, IDA PMID:27609517
- Irs1 (insulin receptor substrate 1): enables, ISS; ISO
- Ctr9 (CTR9 homolog, Paf1/RNA polymerase II complex component): enables, IDA PMID:8636124
- Nlk (nemo like kinase): enables, IPI with Stat3 PMID:15004007

Genes annotated directly: enables, ISS; IEA; ISO (6):
Sqstm1, Lck, Lat2, Ccdc88a, Nup62, Rack1

Genes annotated directly: enables, IEA; ISO (15):
- Abl1 (Abl proto-oncogene 1, non-receptor tyrosine kinase)
- Afap1l2 (actin filament associated protein 1-like 2)
- Arhgap5 (Rho GTPase activating protein 5)
- Blnk (B cell linker)
- Crk (Crk proto-oncogene, adaptor protein)
- Dag1 (dystroglycan 1)
- Inppl1 (inositol polyphosphate phosphatase-like 1)
- Jak2 (Janus kinase 2)
- Khdrbs1 (KH domain containing, RNA binding, signal transduction associated 1)
- Lax1 (lymphocyte transmembrane adaptor 1)
- Pag1 (phosphoprotein associated with glycosphingolipid microdomains 1)
- Rufy1 (RUN and FYVE domain containing 1)
- Sh2b2 (SH2B adaptor protein 2)
- Slamf1 (signaling lymphocytic activation molecule family member 1)
- Src (src proto-oncogene, non-receptor tyrosine kinase)

Genes annotated directly: enables, ISO (11):
Ghr, Fcer1g, Pirb, Dlc1, Ptk2, Snap91, Siglecg, Afap1, Ms4a2, Map2, Ephb6
